Gonadoblastoma
Homo sapiens, DisGeNET, all sources

UMLS: C0206661
Class: Neoplastic Process

Score 0.1 to 0.3 (13):
- SRY (sex determining region Y)
- WT1 (WT1 transcription factor)
- CDKN1C (cyclin dependent kinase inhibitor 1C)
- IGF2 (insulin like growth factor 2)
- KCNQ1 (potassium voltage-gated channel subfamily Q member 1)
- MAP3K1 (mitogen-activated protein kinase kinase kinase 1)
- TSPY1 (testis specific protein Y-linked 1)
- KCNQ1OT1 (KCNQ1 opposite strand/antisense transcript 1)
- DHH (desert hedgehog signaling molecule)
- H19 (H19 imprinted maternally expressed transcript)
- TSPY3 (testis specific protein Y-linked 3)
- TSPY10 (testis specific protein Y-linked 10)
- H19-ICR

Score below 0.1, mostly text-mined (21):
- POU5F1 (POU class 5 homeobox 1)
- SLC22A3 (solute carrier family 22 member 3)
- POU5F1P3 (POU class 5 homeobox 1 pseudogene 3)
- POU5F1P4 (POU class 5 homeobox 1 pseudogene 4)
- FOXL2 (forkhead box L2)
- CAT (catalase)
- SOX9 (SRY-box transcription factor 9)
- KTWS (Klippel-Trenaunay-Weber syndrome)
- DMRT3 (doublesex and mab-3 related transcription factor 3)
- AKR1E2 (aldo-keto reductase family 1 member E2)
- NR0B1 (nuclear receptor subfamily 0 group B member 1)
- AMH (anti-Mullerian hormone)
- AR (androgen receptor)
- DMRT1 (doublesex and mab-3 related transcription factor 1)
- KIT (KIT proto-oncogene, receptor tyrosine kinase)
- PGD (phosphogluconate dehydrogenase)
- RBMY1HP (RNA binding motif protein Y-linked family 1 member H, pseudogene)
- DDX3Y (DEAD-box helicase 3 Y-linked)
- TTTY1 (testis expressed transcript, Y-linked 1)
- DDX4 (DEAD-box helicase 4)
- INTS13 (integrator complex subunit 13)
